leukopenia; neutropenia
Homo sapiens, Harmonizome dataset GAD Gene-Disease Associations

disease cluster belonging to disease group unknown (Genetic Association Database)

Set type: disease
Association: gene-disease associations curated from genetic association studies
Measurement: genetic association by data aggregation from genome-wide association and other genetic association studies

Genes (7):
- ABCB1 (ATP binding cassette subfamily B member 1)
- ABCC2 (ATP binding cassette subfamily C member 2)
- CYP3A4 (cytochrome P450 family 3 subfamily A member 4)
- CYP3A5 (cytochrome P450 family 3 subfamily A member 5)
- NR1I2 (nuclear receptor subfamily 1 group I member 2)
- NR1I3 (nuclear receptor subfamily 1 group I member 3)
- SLCO1B3 (solute carrier organic anion transporter family member 1B3)
